Organism: Homo sapiens
Source: Harmonizome dataset HPO Gene-Disease Associations
Set type: phenotype
Association: gene-phenotype associations by mapping disease genes to disease phenotypes
Measurement: association by data aggregation

Genes (191):
A2ML1, ABCC9, ACAN, ADAMTSL2, AGA, AGPAT2, ALDH18A1, ALMS1, ANKRD11, ANOS1, ANTXR1, ARID1B, ATR, ATRX, B3GAT3, BAZ1B, BLM, BMP4, BRAF, BSCL2, BTK, CANT1, CAV1, CCBE1, CCDC8,
CD96, CDC6, CDKN1C, CDT1, CEP57, CHD7, CHST3, CLIP2, COL2A1, COMP, COX4I2, CREBBP, CTNS, CUL7, CYP11B1, CYP19A1, DLX3, DUSP6, EIF2AK3, ELN, EVC, EVC2, EXT1, EYA1, EZH2,
FBN1, FEZF1, FGF17, FGF8, FGFR1, FLNA, FLNB, FLRT3, FMR1, FOS, GBA1, GDF5, GH1, GHR, GHRHR, GJB2, GJB6, GLI3, GPC3, GPC4, GPX4, GTF2I, GTF2IRD1, H19, HDAC8,
HESX1, HRAS, HS6ST1, HSD11B1, HSD17B4, HSPG2, IGF1, IGF1R, IHH, IL17RD, INPPL1, INSR, KAT6B, KCNJ2, KCNJ8, KCNQ1OT1, KISS1R, KMT2A, KRAS, LETM1, LHCGR, LHX4, LIG4, LIMK1, LRP5,
MALT1, MBTPS2, MC2R, MECP2, MKRN3, MMP13, MT-ATP8, MT-CO1, MT-CO2, MT-CO3, MT-ND1, MT-ND4, MT-ND5, MT-ND6, MT-TF, MT-TH, MT-TL1, MT-TQ, MT-TS1, MT-TS2, MT-TW, MVK, NBAS, NELFA, NEU1,
NFIX, NIN, NIPBL, NRAS, NSD1, NSD2, NSMF, NSUN2, OBSL1, ORC1, ORC4, ORC6, PAX1, PAX8, PCNT, PDE4D, PEX1, PIGT, PIK3R1, PRKAR1A, PROK2, PROKR2, PTCH1, PTDSS1, PTH1R,
PTPN11, RAD21, RAF1, RFC2, RIT1, RMRP, RNU4ATAC, ROR2, RPS6KA3, RRM2B, SBDS, SCARB2, SCARF2, SECISBP2, SEMA3A, SHANK3, SHOC2, SIX6, SLC35D1, SLC7A7, SMARCA2, SMC1A, SMC3, SOS1, SOX10,
SPRY4, SRCAP, TACR3, TBCE, TBL2, THRA, THRB, TRH, TRPS1, TRPV4, TSHR, UBR1, WDR11, WNT5A, XYLT1, ZBTB16

Gene set: abnormality of skeletal maturation
The bones of the skeleton undergo a series of characteristic changes in size, shape, and calcification from fetal life until puberty. An abnormality of this process can include delayed or accelerated skeletal maturation, or deviation of some, but not all bones from the expected patterns of maturation. (Human Phenotype Ontology, HP_0000927)
Link: http://compbio.charite.de/hpoweb/showterm?id=HP:0000927
